GO term: acylglycerol catabolic process
Species: Candida albicans SC5314
Database: Gene Ontology annotations
Description: The chemical reactions and pathways resulting in the breakdown of acylglycerol, any mono-, di- or triester of glycerol with (one or more) fatty acids.
Identifier: GO:0046464
Synonyms: acylglycerol breakdown; acylglycerol catabolism; acylglycerol degradation
Parent terms: is a acylglycerol metabolic process; is a neutral lipid catabolic process; is a glycerolipid catabolic process
Child terms with annotated genes: triglyceride catabolic process (3)
Aspect: biological process
Evidence codes: IBA biological aspect of ancestor

Genes annotated directly (1):
- CAALFM_C202820CA (putative hydrolase): involved in, IBA

Further genes annotated to more specific terms (3):
AYR1, AYR2, CAALFM_C304350CA
